Organism: Mus musculus
Source: Gene Ontology annotations
Aspect: biological process
Evidence codes: IDA direct assay; IEA electronic annotation; IGI genetic interaction; IMP mutant phenotype; ISO sequence orthology; NAS non-traceable author statement

Genes annotated directly (13):
- Slc6a3 (solute carrier family 6 (neurotransmitter transporter, dopamine), member 3): acts upstream of or within, IDA PMID:18671743
- Drd1 (dopamine receptor D1): acts upstream of or within, IMP PMID:10222120; IMP PMID:10661513; IMP PMID:12354293; IMP PMID:16908842; 2 more | involved in, IEA
- Drd2 (dopamine receptor D2): acts upstream of or within, IMP PMID:11923462; IMP PMID:12185400; IDA PMID:18671743; IMP PMID:11943831 | involved in, IEA
- Chrnb2 (cholinergic receptor nicotinic beta 2 subunit): acts upstream of or within, IMP PMID:11282258
- Cdk5 (cyclin dependent kinase 5): acts upstream of or within, IMP PMID:14769920
- Drd5 (dopamine receptor D5): acts upstream of or within, IMP PMID:12768268 | involved in, IEA
- Drd3 (dopamine receptor D3): acts upstream of or within, IMP PMID:10943692
- Adgrl3 (adhesion G protein-coupled receptor L3): involved in, IMP PMID:22575564
- Xlr4b (X-linked lymphocyte-regulated 4B): acts upstream of or within, IGI with Xlr4a PMID:32113966
- Xlr4a (X-linked lymphocyte-regulated 4A): acts upstream of or within, IGI with Xlr4b PMID:32113966
- Dlg4 (discs large MAGUK scaffold protein 4): involved in, NAS PMID:14980210
- Hdac5 (histone deacetylase 5): acts upstream of or within, IDA PMID:17988634; IMP PMID:17988634
- Gprin3 (GPRIN family member 3): acts upstream of or within, IMP PMID:31363062

Genes annotated directly: involved in, IEA (20):
- Fyn (Fyn proto-oncogene, Src family tyrosine kinase)
- Smad3 (SMAD family member 3)
- Creb1 (cAMP responsive element binding protein 1)
- Hnmt (histamine N-methyltransferase)
- Fosb (Fos B proto-oncogene, AP-1 transcription factor subunit)
- Crh (corticotropin releasing hormone)
- Htr2a (5-hydroxytryptamine (serotonin) receptor 2A)
- En1 (engrailed 1)
- Mdm2 (MDM2 proto-oncogene)
- Oxt (oxytocin)
- Pitx3 (paired-like homeodomain transcription factor 3)
- Dnmt3a (DNA methyltransferase 3A)
- Oprk1 (opioid receptor, kappa 1)
- Hsp90aa1 (heat shock protein 90, alpha (cytosolic), class A member 1)
- Drd4 (dopamine receptor D4)
- St8sia2 (ST8 alpha-N-acetyl-neuraminide alpha-2,8-sialyltransferase 2)
- Homer1 (homer scaffolding protein 1)
- mt-Nd6 (NADH dehydrogenase 6, mitochondrial)
- Hspd1 (heat shock protein 1 (chaperonin))
- Fadd (Fas associated via death domain)

Genes annotated directly: involved in, ISO (8):
Cnr1 Htr1b Mecp2 Mtor Ncam1 Oprl1 Pgr Ppp1r1b

Genes annotated directly: involved in, ISO; IEA (7):
- Grm2 (glutamate receptor, metabotropic 2)
- Tacr3 (tachykinin receptor 3)
- Abat (4-aminobutyrate aminotransferase)
- Pnoc (prepronociceptin)
- Homer2 (homer scaffolding protein 2)
- Cacng4 (calcium channel, voltage-dependent, gamma subunit 4)
- Smpd1 (sphingomyelin phosphodiesterase 1, acid lysosomal)

Further genes annotated to more specific terms (19):
Slc1a2, Crebbp, Tgm2, Nos1, Bdnf, Adra1b, Mapre3, Parp1, Crhr1, Cartpt, Comt, Slc6a4, Sdk1, Slc1a1, Ehmt2, Crhbp, Slc1a3, Snca, Ccna2

GO term: response to cocaine
Any process that results in a change in state or activity of a cell or an organism (in terms of movement, secretion, enzyme production, gene expression, etc.) as a result of a cocaine stimulus. Cocaine is a crystalline alkaloid obtained from the leaves of the coca plant.
Identifier: GO:0042220
Parent terms: is a response to alkaloid; is a response to oxygen-containing compound
Child terms with annotated genes: behavioral response to cocaine (25); cellular response to cocaine (10)
